Pav1 neuroblast
Drosophila melanogaster, Alliance of Genome Resources curated wild-type expression

Neuroblast 2 of the ventral anterior protocerebrum.

Identifier: FBbt:00005862
Parent terms: is a ventral anterior protocerebral neuroblast

Genes expressed here (1):
- tll (tailless): (embryonic stage 11, in situ reporter) PMID:12835380
